# peptide chain release factor N(5)-glutamine methyltransferase activity

Organism: Schizosaccharomyces pombe
Source: Gene Ontology annotations
Aspect: molecular function
Evidence codes: IEA electronic annotation; ISO sequence orthology; ISS sequence or structural similarity

Catalysis of the reaction: L-glutaminyl-[peptide chain release factor] + S-adenosyl-L-methionine = N(5)-methyl-L-glutaminyl-[peptide chain release factor] + S-adenosyl-L-homocysteine + H+.

Genes annotated directly (2):
- mtq2 (eRF1 methyltransferase Mtq2): enables, IEA; ISO (has input erf1); ISS
- mtq1 (S-adenosylmethionine-dependent methyltransferase): enables, IEA; ISS (part of mitochondrial translational termination); ISS

Identifier: GO:0102559
Parent terms: is a protein-glutamine N-methyltransferase activity
